retinal pigment epithelium development
Gallus gallus, Gene Ontology annotations

The progression of the retinal pigment epithelium over time, from its initial formation to the mature structure. The retinal pigment epithelium is the melanin-containing layer of cells between the retina and the choroid that absorbs scattered and reflected light and removes waste products produced by the photoreceptor cells.

Identifier: GO:0003406
Parent terms: is a epithelium development; part of retina development in camera-type eye
Aspect: biological process
Evidence codes: IBA biological aspect of ancestor; IEA electronic annotation; IMP mutant phenotype

Genes annotated directly (4):
- CLDN19 (claudin 19): involved in, IBA; IEA
- MED1 (mediator complex subunit 1): involved in, IEA
- SHH (sonic hedgehog): involved in, IMP PMID:11336495
- TBC1D32 (TBC1 domain family member 32): involved in, IEA
